Organism: Arabidopsis thaliana
Source: miEAA, miRBase Seed family mature

microRNAs (2):
ath-miR2111a-5p, ath-miR2111b-5p

microRNA set: AAUCUGC
